Organism: Mus musculus
Source: Mouse Genome Informatics, Mammalian Phenotype annotations of single-gene genotypes

Genes whose perturbation gives this phenotype (1):
- Dh (dominant hemimelia): Dh/Dh

Phenotype: absent cecum
absence of the large sac at the ileum and large intestine junction
Identifier: MP:0009000
Synonyms: absent caecum
Parent terms: is a abnormal cecum morphology
